Organism: Homo sapiens
Source: DSigDB
Evidence: kinase inhibitor profiling, Kinome Scan panel

Targets (36):
- CAMK2B (calcium/calmodulin dependent protein kinase II beta): Kd 890.0 nM
- CASK (calcium/calmodulin dependent serine protein kinase): Kd 66.0 nM
- CDK13 (cyclin dependent kinase 13): Kd 110.0 nM
- CDK14 (cyclin dependent kinase 14): Kd 11.0 nM
- CDK15 (cyclin dependent kinase 15): Kd 7.2 nM
- CDK16 (cyclin dependent kinase 16): Kd 0.54 nM
- CDK17 (cyclin dependent kinase 17): Kd 0.86 nM
- CDK18 (cyclin dependent kinase 18): Kd 20.0 nM
- CDK2 (cyclin dependent kinase 2): Kd 0.53 nM
- CDK3 (cyclin dependent kinase 3): Kd 3.2 nM
- CDK4 (cyclin dependent kinase 4): Kd 0.81 nM; Kd 0.61 nM
- CDK5 (cyclin dependent kinase 5): Kd 7.4 nM
- CDK7 (cyclin dependent kinase 7): Kd 0.58 nM
- CDK9 (cyclin dependent kinase 9): Kd 15.0 nM
- CILK1 (ciliogenesis associated kinase 1): Kd 2.2 nM
- CLK1 (CDC like kinase 1): Kd 66.0 nM
- CLK2 (CDC like kinase 2): Kd 80.0 nM
- CLK3 (CDC like kinase 3): Kd 13.0 nM
- CLK4 (CDC like kinase 4): Kd 310.0 nM
- DCLK3 (doublecortin like kinase 3): Kd 620.0 nM
- DMPK (DM1 protein kinase): Kd 610.0 nM
- DSTYK (dual serine/threonine and tyrosine protein kinase): Kd 780.0 nM
- DYRK1A (dual specificity tyrosine phosphorylation regulated kinase 1A): Kd 23.0 nM
- DYRK1B (dual specificity tyrosine phosphorylation regulated kinase 1B): Kd 250.0 nM
- GSK3A (glycogen synthase kinase 3 alpha): Kd 280.0 nM
- GSK3B (glycogen synthase kinase 3 beta): Kd 230.0 nM
- MAK (male germ cell associated kinase): Kd 11.0 nM
- MAPK15 (mitogen-activated protein kinase 15): Kd 69.0 nM
- MAPK7 (mitogen-activated protein kinase 7): Kd 110.0 nM
- ROCK2 (Rho associated coiled-coil containing protein kinase 2): Kd 730.0 nM
- RPS6KA2 (ribosomal protein S6 kinase A2): Kd 390.0 nM
- SLK (STE20 like kinase): Kd 96.0 nM
- STK10 (serine/threonine kinase 10): Kd 380.0 nM
- TAOK1 (TAO kinase 1): Kd 600.0 nM
- TAOK2 (TAO kinase 2): Kd 750.0 nM
- TAOK3 (TAO kinase 3): Kd 210.0 nM

Compound: R547
